# DTL

Organism: Homo sapiens
Source: miEAA, NPInter mature

microRNAs (39):
- hsa-miR-3167
- hsa-miR-182-3p
- hsa-miR-874-3p
- hsa-miR-452-3p
- hsa-miR-367-3p
- hsa-miR-892c-3p
- hsa-miR-149-3p
- hsa-miR-363-5p
- hsa-miR-7-2-3p
- hsa-miR-378h
- hsa-miR-378e
- hsa-miR-422a
- hsa-miR-6504-3p
- hsa-miR-92a-1-5p
- hsa-miR-96-5p
- hsa-miR-378a-5p
- hsa-miR-185-3p
- hsa-miR-378c
- hsa-miR-3529-5p
- hsa-miR-378d
- hsa-miR-146a-3p
- hsa-miR-212-5p
- hsa-miR-378i
- hsa-miR-378b
- hsa-miR-196b-3p
- hsa-miR-4644
- hsa-miR-378f
- hsa-miR-146b-5p
- hsa-miR-25-3p
- hsa-miR-7153-5p
- hsa-miR-876-5p
- hsa-miR-379-3p
- hsa-miR-1271-3p
- hsa-miR-4306
- hsa-miR-4676-3p
- hsa-miR-3064-3p
- hsa-miR-330-3p
- hsa-miR-326
- hsa-miR-92b-3p
